KRTAP21-2 (Homo sapiens): relations recorded in curated interaction databases

KRTAP21-2 interacts with ADAMTSL4 (IntAct/BioGRID) [PMID 32296183]; ATXN1L (IntAct/BioGRID) [PMID 32296183]; BEX2 (IntAct/BioGRID) [PMID 32296183]; CLCNKA (IntAct/BioGRID) [PMID 32296183]; DMRTB1 (IntAct/BioGRID) [PMID 32296183]; EFEMP1 (IntAct/BioGRID) [PMID 32296183]; FAM221A (IntAct/BioGRID) [PMID 32296183]; FOXD2 (IntAct/BioGRID) [PMID 32296183]; GATA2 (IntAct/BioGRID) [PMID 32296183]; KRTAP10-1 (BioGRID) [PMID 32296183]; KRTAP12-2 (IntAct/BioGRID) [PMID 32296183]; KRTAP26-1 (IntAct/BioGRID) [PMID 32296183]; LCE1A (IntAct/BioGRID) [PMID 32296183]; LCE2A (IntAct/BioGRID) [PMID 32296183]; LCE5A (IntAct/BioGRID) [PMID 32296183]; MKRN3 (IntAct/BioGRID) [PMID 32296183]; NTN4 (IntAct/BioGRID) [PMID 32296183]; PLSCR4 (IntAct/BioGRID) [PMID 32296183]; POU4F2 (IntAct/BioGRID) [PMID 32296183]; PRR13 (IntAct/BioGRID) [PMID 32296183]; RNF38 (IntAct/BioGRID) [PMID 32296183]; RNF44 (IntAct/BioGRID) [PMID 32296183]; SMARCC1 (IntAct/BioGRID) [PMID 32296183]; SMN1 (IntAct/BioGRID) [PMID 32296183]; SMN2 (IntAct/BioGRID) [PMID 32296183].
KRTAP21-2 interacts with SNRPC (IntAct/BioGRID) [PMID 32296183]; SPAG8 (IntAct/BioGRID) [PMID 32296183]; TCF7L2 (IntAct/BioGRID) [PMID 32296183]; VENTX (IntAct/BioGRID) [PMID 32296183]; ZIC1 (IntAct/BioGRID) [PMID 32296183].